Transcription factor: ZNF573 (zinc finger protein 573)
Species: Homo sapiens
Database: ChEA3 tissue library, prostate
Content: genes co-expressed with the factor in samples of this tissue

Co-expressed genes (300):
ZNF566, ZNF546, ZFP30, ZNF570, ZNF283, ZNF829, DNAAF4, ZNF529, ZC3H6, HYCC2, ZNF891, ZNF568, ZNF320, ZNF611, ZNF674, CCDC171, CTD-2026D20.3, ZNF141, CFAP92, DLEU1, ZNF321P, IFT38, ZNF382, ZNF44, STX17,
PGBD4, ERCC4, ZNF790, ZFP14, SCIMP, ZNF675, ZNF708, EFCAB11, ZNF850, ABRAXAS1, ZNF527, SPATA17, FRRS1L, ZNF808, ZNF43, ACTR3C, ZNF345, ZNF780B, LRRC37BP1, ALG14, SMIM8, DMAC2L, ZNF280D, LINC00680, ZNF268,
ZNF383, LASP1NB, GPR155, AC002429.5, CTD-2245F17.3, SLC60A2, SUZ12P1, AC156455.2, SLITRK5, ZFP82, ZNF766, ZNF85, DTWD1, DNAL1, KIF27, VDAC1P8, RP11-586D19.1, ZC3H12B, ZNF154, DUSP19, ZNF426, THAP6, ZNF100, TMEM161B, ZNF667,
PKD2L2, SLC25A53, ATAD2B, SLC13A4, FBXO24, ZNF493, ZNF347, SLC35A3, IKZF3, ZNF549, NKAP, NMNAT1, KRABD5, ZNF234, ZNF208, KIF6, CCDC91, ZNF780A, ZNF557, CDH6, SFXN2, FAM227A, ZNF773, TMEM266, PUS7L,
ZNF286B, GTF2IP7, ZNF969P, TUNAR, METTL6, ZNF124, SLC28A2, ZNF429, ACSBG1, RP5-1063M23.3, SCAI, ZNF470, ZNF525, TRIM72, CTB-167G5.6, ZNF431, TCEANC, TMEM231, ZNF713, P2RX7, GDAP2, ZNF785, CTCFL, ACOXL, WHAMMP3,
LRRC74B, ZNF583, TRMT10B, XKR4, TAOK1, ZNF721, ZNF793, ZNF200, ZBTB8A, POLK, ZNF181, DET1, ZNF564, ZNF544, CTD-2554C21.2, PLEKHM3, ZNF273, ZNF254, ZNF788P, PCBD2, FAM47E, IGSF5, TYW5, LRRC74BNL, MINDY2,
LLNLF-187D8.1, ZNF506, ZBTB37, ZNF567, ZNF548, ZNF33B, THUMPD1, MAN1A2, TCEANC2, POLR1HASP, ZNF644, FOXL2NB, TEX9, FAM227B, TPTEP1, LRRC37B, CCDC180, MRPS17P1, KCNJ13, NCBP3, TMEM192, ASPA, ZNF396, PIGB, RAD51D,
CROCCP3, ZNF37A, C2orf92, RP11-705C15.2, ZNF540, AC008132.13, SCN1A, ZDHHC15, IYD, TSPAN10, ZRANB3, GCC2, RRN3P1, METTL8, ATCAY, GALR1, ZNF518A, AGO3, LRP2BP, ZNF880, SCAF11, MAPKAPK5, ZNF563, NIBAN3, ETFBKMT,
LRRC19, RP11-849H4.2, HYKK, N4BP2, TRMT9B, MLANA, ABCA9, MED28, ZNF813, ZNF660, CCDC32, ZNF101, ZBTB8B, GPALPP1, MTO1, POU5F2, ZNF284, SLC16A10, ZNF19, LINC02210, ZNF665, NPAP1, RPP14, ZNF765, SBF2,
RP11-2I17.1, NANOG, IGFL4, ATP6AP1L, BMS1P1, RP11-226E21.4, ZNF233, PDXDC2P, SCRG1, AMN1, RP11-551L14.4, RNF125, FRG1HP, MACROD2, NSUN6, LRRD1, NPFFR1, ZNF774, WWOX, HAPSTR1, TTC34, C2orf81, DISP2, CNTLN, ABHD18,
ZNF442, SGK3, ZNF417, ZNF791, ZNF555, CCDC66, AMZ1, ZNF519, GEMIN6, TMEM191C, ZNF225, MORN3, KRABD4, C12orf60, RP11-726G1.1, CARF, DPH6, EPC1, HLA-L, USP3, TMEM116, ZNF430, MPV17L, ACVR2A, ZNF714,
C5AR2, METTL15, CORIN, KLHL6, RRN3P3, ZNF490, SIGLEC10, PLEKHA5, BCORP1, TNIP3, MBD5, RYR3, DNAAF1, HAUS3, MEFV, SLC24A1, PCDHGA8, TAC4, SLC7A14, SIGLEC11, LIN28A, ZNF562, UPB1, PDP2, BRWD1
